myeloproliferative neoplasm
Xenopus tropicalis, Alliance of Genome Resources disease annotations

A myeloid neoplasm that is characterized by a group of slow growing blood cancers in which large numbers of abnormal red blood cells, white blood cells, or platelets grow and spread in the bone marrow and the peripheral blood.

Identifier: DOID:2226
Synonyms: chronic myeloproliferative disease; chronic myeloproliferative disorder; CMPD; CMPD, U; Myeloproliferative Neoplasms
Parent terms: is a myeloid neoplasm
Child terms with annotated genes: transient myeloproliferative syndrome (1); essential thrombocythemia (12); polycythemia vera (34)
Evidence codes: IEA electronic annotation

Associated genes (8):
- pdgfrb (platelet-derived growth factor receptor, beta polypeptide): implicated via orthology, IEA based on PDGFRB (Hsa), Pdgfrb (Mmu)
- jak2 (Janus kinase 2 (a protein tyrosine kinase)): implicated via orthology, IEA based on Jak2 (Mmu)
- ddx41 (DEAD-box helicase 41): implicated via orthology, IEA based on DDX41 (Hsa)
- asxl1 (ASXL transcriptional regulator 1): implicated via orthology, IEA based on Asxl1 (Mmu), asxl1 (Dre)
- cbl (Cbl proto-oncogene, E3 ubiquitin protein ligase): implicated via orthology, IEA based on cbl (Dre)
- etv6 (ETS variant transcription factor 6): implicated via orthology, IEA based on ETV6 (Hsa)
- csf3r (colony stimulating factor 3 receptor): marker via orthology, IEA based on CSF3R (Hsa)
- tet2 (tet methylcytosine dioxygenase 2): implicated via orthology, IEA based on TET2 (Hsa)

Further genes annotated to more specific terms (42):
mhc1-uda, cd36, cd40lg, mr1l, prtn3, mhc1-uba13, mhc1-uba12, mhc1-uba4, mhc1-uba6, epor, vwf, mhc1-uba13.2, thpo, mhc1-uba16.2, gstm1, gsr, mhc1-uba16, mhc1-uba13.4, LOC100490728, mhc1-uca, mhc1-uba1.2, myb, mhc1-uba7.4, mhc1-uba5, mhc1-uba2.2,
mhc1-uaa, mhc1-uba7.6, mhc1-uba16.3, mhc1-uba15, mhc1-uba7.5, mhc1-uba7.3, sh2b3, bcl2l1, mpl, calr, cd36l, vcam1, mhc1-uba7.2, azgp1 (provisional), mhc1-uba14, mhc1-uba13.3, gata1
